Disease: autosomal recessive cutis laxa type IA
Species: Xenopus tropicalis
Database: Alliance of Genome Resources disease annotations
Description: An autosomal recessive cutis laxa type I that has material basis in homozygous or compound heterozygous mutation in the FBLN5 gene on chromosome 14q32.
Identifier: DOID:0070135
Synonyms: ARCL1; ARCL1A; autosomal recessive cutis laxa type 1A
Parent terms: is a autosomal recessive cutis laxa type I
Evidence codes: IEA electronic annotation

Associated genes (1):
- fbln5 (fibulin 5): implicated via orthology, IEA based on FBLN5 (Hsa)
